# mitochondrial intermembrane space

Organism: Homo sapiens
Source: Harmonizome dataset COMPARTMENTS Text-mining Protein Localization Evidence Scores
Set type: cellular component
Association: protein-cellular component associations from automated text-mining of biomedical literature
Measurement: association by text-mining

The region between the inner and outer lipid bilayers of the mitochondrial envelope. (Gene Ontology, GO_0005758)

Genes (94):
CHCHD4, GFER, TIMM9, TIMM13, TIMM10, TIMM8A, AIFM1, COX17, HTRA2, ENDOG, TIMM22, DIABLO, HCCS, BAX, CHCHD3, TIMM23, AK2, CMC1, SUOX, COA7, TIMM23B, SCO1, PNPT1, SOD2, IMMT,
CLEC3A, COX19, CLEC2B, NME4, CLEC10A, TOMM40, AK3, LACTB, SCO2, SAMM50, COX11, HK1, PARL, CFD, TXN, BCL2, PRELID1, CASP3, DBI, PRDX5, CASP9, BCL2L1, GLRX, CAST, TOMM20,
CKMT2, SLC25A37, CASP8, CIAPIN1, APAF1, DHFR, EIF3G, HSPD1, TIMM50, CPOX, PKLR, DFFA, SARDH, NLN, PKM, STAR, SLC31A1, TOMM7, PPIF, GLRX2, TRIAP1, BBS1, SHC1, OPA1, CKM,
MAP3K11, BCL2L11, BAK1, TIMM17A, NME1, XIAP, HAX1, CAPN2, DAPK1, CDSN, VDAC1, ATIC, MT2A, CKMT1A, HSPA4, TAFAZZIN, IL32, THOP1, TXN2
